Organism: Homo sapiens
Source: Enrichr library PFOCR Pathways 2023
Set type: genes read from a pathway figure of a published paper
Resource: https://pfocr.wikipathways.org/

Genes (31):
- SHANK3 (SH3 and multiple ankyrin repeat domains 3)
- CLEC4A2
- UNC119 (unc-119 lipid binding chaperone)
- ABCG1 (ATP binding cassette subfamily G member 1)
- STAB2 (stabilin 2)
- CYP3A5 (cytochrome P450 family 3 subfamily A member 5)
- ABCB1 (ATP binding cassette subfamily B member 1)
- NSD1 (nuclear receptor binding SET domain protein 1)
- IAPP (islet amyloid polypeptide)
- CYP3A11
- CYP3A41B
- CYP2A4
- AHSP (alpha hemoglobin stabilizing protein)
- CYP3A41A
- CYP19A1 (cytochrome P450 family 19 subfamily A member 1)
- FOXA2 (forkhead box A2)
- TMOD1 (tropomodulin 1)
- ACKR2 (atypical chemokine receptor 2)
- CYP3A44
- INPP4B (inositol polyphosphate-4-phosphatase type II B)
- PACSIN2 (protein kinase C and casein kinase substrate in neurons 2)
- TNFSF11 (TNF superfamily member 11)
- TNFRSF11B (TNF receptor superfamily member 11b)
- BAZ1A (bromodomain adjacent to zinc finger domain 1A)
- CYP3A16
- CLEC4A (C-type lectin domain family 4 member A)
- CYP2A5
- HNF1B (HNF1 homeobox B)
- CYP2A6 (cytochrome P450 family 2 subfamily A member 6)
- CLEC11A (C-type lectin domain containing 11A)
- ABCB1A

Gene list: PMC7273800 F3
Study: PMC7273800
